Txnrd1
Mus musculus, miEAA, miRTarBase mature

microRNAs (2):
mmu-miR-471-3p, mmu-miR-488-3p
